Organism: Mus musculus
Source: Alliance of Genome Resources disease annotations
Evidence codes: IEA electronic annotation; TAS traceable author statement

Associated genes (8):
- Aebp2 (AE binding protein 2): implicated, TAS (Aebp2<Gt(BC0681)Wtsi>) PMID:21949878
- Edn3 (endothelin 3): implicated via orthology, IEA based on EDN3 (Hsa)
- Pax3 (paired box 3): implicated via orthology, IEA based on PAX3 (Hsa)
- Kitl (kit ligand): implicated via orthology, IEA based on KITLG (Hsa)
- Snai2 (snail family zinc finger 2): implicated, TAS (Snai2<tm2Grid>) PMID:12444107
- Ednrb (endothelin receptor type B): implicated via orthology, IEA based on EDNRB (Hsa)
- Sox10 (SRY (sex determining region Y)-box 10): implicated via orthology, IEA based on sox10 (Dre)
- Mitf (melanogenesis associated transcription factor): implicated via orthology, IEA based on MITF (Hsa)

Further genes annotated to more specific terms (2):
Mpz, Smoc1

Disease: Waardenburg syndrome
A syndrome characterized by varying degrees of deafness, minor defects in structures arising from the neural crest and pigmentation anomalies of the hair, the skin and/or the iris of both eyes.
Identifier: DOID:9258
Synonyms: Klein's syndrome; Klein Syndrome; van der Hoeve Halbertsona Waardenburg syndrome; Waardenburg's syndrome; White Forelock (Poliosis) Syndrome with Multiple Congenital Malformations
Parent terms: is a autosomal dominant disease; is a syndrome; is a Multiple Abnormalities
Child terms with annotated genes: ABCD syndrome (1); microphthalmia with limb anomalies (1); PCWH syndrome (2); Waardenburg syndrome type 1 (2); Waardenburg syndrome type 3 (1); Waardenburg Syndrome Type 2 (2); Waardenburg Syndrome Type 4 (3)
